Organism: Homo sapiens
Source: HGNC gene groups

Members (2):
- MIR218-2
- MIR218-1

Gene group: MicroRNA MIR218 family (MIR218)
miR-218 microRNA precursor is a small non-coding RNA that regulates gene expression by antisense binding. miR-218 appears to be a vertebrate specific microRNA and has now been predicted and experimentally confirmed in a wide range of vertebrate species. The extents of the hairpin precursors are not known. In this case the mature sequence in excised from the 5'arm of the hairpin. miR-218 is specifically expressed by mammalian motor neurons during embryonic development into adulthood, and motor neurons lacking expression of miR-218 exhibit hyperexcitability, neuromuscular junction failure, and neurodegeneration, as demonstrated by knockout mouse models.The involvement of miR-218 in cancer has also been investigated. miR-218, along with miR-585, has been found to be silenced by DNA methylation in oral squamous cell carcinoma. It is also downregulated in Nasopharyngeal carcinoma, with artificially-induced expression serving to slow tumour growth. miR-218 has also been found to have tumour suppressing qualities in bladder cancer cells. miR-218 expression was associated with overall survival in breast cancer datasets. References: PMID:26680198.
Identifier: HGNC group 1726
Parent terms: subgroup of MicroRNAs (MIR)
